thrashing reduced
Caenorhabditis elegans, WormBase phenotype annotations

The number of body thrashes within an aqueous environment in a given period of time are reduced compared with control worms.

Identifier: WBPhenotype:0000273
Parent terms: is a swimming variant

Genes whose perturbation gives this phenotype (61):
- abtm-1 (ABC transmembrane type-1 domain-containing protein;Iron-sulfur clusters transporter ABCB7, mitochondrial): (RNAi) WBPaper00038292
- acy-1 (adenylate cyclase): (allele) WBPaper00051284
- adsl-1 (Adenylosuccinate lyase): (allele) WBPaper00065916
- atf-6 (Transcription factor atf-6 homolog): (allele) WBPaper00058677
- C30F12.2 (ATPase N2B): (allele) WBPaper00055419
- C30H6.9 (Altered inheritance of mitochondria protein 36, mitochondrial): (allele) WBPaper00035985
- ced-10 (Ras-related protein ced-10): (allele) WBPaper00035198
- chn-1 (E3 ubiquitin-protein ligase CHIP): (allele) WBPaper00006537
- cho-1 (High-affinity choline transporter 1): (allele) WBPaper00051284; (allele) WB:WBVar00249421
- clu-1 (Clustered mitochondria protein homolog): (allele) WB:WBVar00323184
- coq-1 (All trans-polyprenyl-diphosphate synthase PDSS1): (RNAi) WBPaper00036704
- dat-1 (Sodium-dependent dopamine transporter): (allele) WBPaper00041219
- dhhc-12 (Palmitoyltransferase): (allele) WBPaper00045834
- dhhc-6 (Palmitoyltransferase): (RNAi) WBPaper00045834
- dkf-1 (Serine/threonine-protein kinase dkf-1): (allele) WBPaper00065161
- DL2.1 (ncRNA): (allele) WBPaper00045410
- DL2.2 (ncRNA): (allele) WBPaper00045410
- dnj-14 (J domain-containing protein): (allele) WBPaper00045410; (RNAi) WBPaper00045410
- drp-1 (Dynamin-1-like protein drp-1): (allele) WBPaper00056369
- eat-3 (Dynamin-like GTPase OPA1, mitochondrial): (allele) WBPaper00056369
- elp-1 (Echinoderm microtubule-associated protein-like elp-1;HELP domain-containing protein): (RNAi) WBPaper00034698
- fahd-1 (Oxaloacetate tautomerase fahd-1, mitochondrial): (allele) WBPaper00048422
- fzo-1 (Transmembrane GTPase fzo-1): (allele) WBPaper00056369
- gcn-2 (Eukaryotic translation initiation factor 2-alpha kinase gcn-2): (RNAi) WBPaper00041212
- glb-3 (Globin domain-containing protein): (allele) WBPaper00064843
- glit-1 (Neuroligin-like protein glit-1): (allele) WBPaper00045410
- gpd-1 (Glyceraldehyde-3-phosphate dehydrogenase 1): (RNAi) WBPaper00062017
- gpd-4 (Glyceraldehyde-3-phosphate dehydrogenase 4): (RNAi) WBPaper00062017
- haf-1 (HAlF transporter (PGP related)): (allele) WBPaper00035985
- hlb-1 (Liprin-beta homolog): (allele) WBPaper00033002
- hsp-4 (Endoplasmic reticulum chaperone BiP homolog;Heat shock 70 kDa protein D): (allele) WBPaper00033126
- ina-1 (Integrin alpha ina-1): (allele) WBPaper00035198
- ire-1 (Serine/threonine-protein kinase;non-specific serine/threonine protein kinase): (allele) WBPaper00033126
- jph-1 (Junctophilin-1): (RNAi) WBPaper00067251
- ketn-1 (Kettin homolog): (RNAi) WBPaper00032968
- lev-11 (Levamisole resistant protein 11;Tropomyosin;Tropomyosin isoforms a/b/d/f;Tropomyosin isoforms c/e): (RNAi) WBPaper00013408
- mak-1 (MAP kinase-activated protein kinase mak-1): (allele) WBPaper00046636
- mctp-1 (C2 domain-containing protein): (allele) WBPaper00059962
- mig-15 (Serine/threonine-protein kinase mig-15): (allele) WBPaper00035198
- mig-2 (Ras-related C3 botulinum toxin substrate 1;Signal recognition particle protein): (allele) WBPaper00035198; (allele) WBPaper00035920
- molo-1 (MOLO1 domain-containing protein): (allele) WBPaper00041475
- pat-10 (EF-hand domain-containing protein): (RNAi) WBPaper00013408
- pek-1 (Eukaryotic translation initiation factor 2-alpha kinase pek-1): (allele) WBPaper00058677
- polg-1 (DNA-directed DNA polymerase): (allele) WBPaper00053883
- rab-3 (Ras-related protein Rab-3): (allele) WBPaper00035198
- sdha-2 (Succinate dehydrogenase): (RNAi) WBPaper00062017
- swip-10 (Metallo-beta-lactamase domain-containing protein 1): (allele) WBPaper00041219
- T09B4.2 (Torsin-1B): (allele) WBPaper00006537
- tni-1 (Troponin I 1): (RNAi) WBPaper00025009
- unc-13 (Phorbol ester/diacylglycerol-binding protein unc-13;Protein kinase C): (allele) WB:WBVar00241694
- unc-18 (Acetylcholine regulator unc-18): (allele) WBPaper00032271
- unc-22 (Twitchin;non-specific serine/threonine protein kinase): (allele) WBPaper00046636
- unc-23 (BAG domain-containing protein): (allele) WBPaper00057268
- unc-25 (Glutamate decarboxylase;Glutamate decarboxylase 1): (allele) WBPaper00035198
- unc-29 (Acetylcholine receptor subunit beta-type unc-29): (allele) WBPaper00059962
- unc-45 (UNC-45/Cro1/She4 central domain-containing protein): (allele) WBPaper00065280
- unc-49 (Gamma-aminobutyric acid receptor subunit beta;Neur_chan_memb domain-containing protein;Neurotransmitter-gated ion-channel ligand-binding domain-containing protein;Neurotransmitter-gated ion-channel transmembrane domain-containing protein;uncharacterized protein): (allele) WBPaper00035198; (allele) WBPaper00066861
- unc-52 (Basement membrane proteoglycan;Basement membrane-specific heparan sulfate proteoglycan core protein;Ig-like domain-containing protein): (allele) WBPaper00059631
- unc-73 (CRAL-TRIO domain-containing protein;DH domain-containing protein;Rho guanine nucleotide exchange factor 26;Triple functional domain protein): (RNAi) WBPaper00024961
- vha-12 (V-type proton ATPase subunit B 1): (allele) WBPaper00040818
- xbp-1 (X-box-binding protein 1): (allele) WBPaper00058677
